# follicular lymphoma

Organism: Caenorhabditis elegans
Source: Alliance of Genome Resources disease annotations
Evidence codes: IEA electronic annotation

A B-cell lymphoma that is characterized as an indolent non-Hodgkin's lymphoma and has material basis in follicle center B-cells (centrocytes and centroblasts).

Associated genes (6):
- ced-9 (Apoptosis regulator ced-9): implicated via orthology, IEA based on BCL2 (Hsa)
- pdcd-2 (MYND-type domain-containing protein): implicated via orthology, IEA based on VMA21 (Sce)
- ragc-1 (Ras-related GTP-binding protein C): implicated via orthology, IEA based on GTR2 (Sce)
- spe-5 (V-type proton ATPase subunit B 2): implicated via orthology, IEA based on VMA2 (Sce)
- vha-12 (V-type proton ATPase subunit B 1): implicated via orthology, IEA based on VMA2 (Sce)
- Y37E11AM.3 (3-dehydrosphinganine reductase;3-ketodihydrosphingosine reductase): implicated via orthology, IEA based on KDSR (Hsa)

Identifier: DOID:0050873
Synonyms: BCL2 apoptosis regulator; Brill Symmers disease; Follicular Large Cell Lymphoma; follicular large-cell lymphomas; Follicular Lymphomas; Follicular Mixed Cell Lymphoma
Parent terms: is a B-cell lymphoma
